# Rho GDP-dissociation inhibitor binding

Organism: Canis lupus familiaris
Source: Gene Ontology annotations
Aspect: molecular function
Evidence codes: ISS sequence or structural similarity

Binding to a Rho GDP-dissociation inhibitor protein.

Genes annotated directly (1):
- RAC1 (Rac family small GTPase 1): enables, ISS

Identifier: GO:0051022
Synonyms: Rho GDI binding
Parent terms: is a GDP-dissociation inhibitor binding
